Organism: Rattus norvegicus
Source: DrugCentral

Targets (4):
- Adra1a (adrenoceptor alpha 1A): pIC50 4.66; gpcr
- Ar (androgen receptor): pKi 4.821; transcription factor
- Htr1a (5-hydroxytryptamine receptor 1A): pIC50 4.92; gpcr
- Pgrmc1 (progesterone receptor membrane component 1): pKi 6.419; membrane receptor

Compound: tamoxifen
